Organism: Gallus gallus
Source: Gene Ontology annotations
Aspect: molecular function
Evidence codes: IBA biological aspect of ancestor; IEA electronic annotation

Genes annotated directly (1):
- NGFR: enables, IBA; IEA

Further genes annotated to more specific terms (6):
TNFRSF11A, TNFRSF4, TNFRSF1B, FAS, EDA2R, TNFRSF18

GO term: death receptor activity
Combining with an extracellular messenger (called a death ligand), and transmitting the signal from one side of the plasma membrane to the other to initiate apoptotic or necrotic cell death.
Identifier: GO:0005035
Parent terms: is a transmembrane signaling receptor activity
Child terms with annotated genes: tumor necrosis factor receptor activity (6)
